Set: Radiation induced cancer
Species: Homo sapiens
Database: Enrichr library Rare Diseases AutoRIF ARCHS4 Predictions
Set type: genes associated with a disease
Resource: https://amp.pharm.mssm.edu/geneshot/

Genes (200):
CHMP4B, SPSB1, RFWD3, NEMP1, DUSP5, KIFC1, CNOT1, EIF3B, TNF, HNRNPUL1, RNF19B, GATAD2A, GPR84, LILRB4, CCRL2, DHX58, EMILIN2, PIK3R5, OASL, HNRNPL, ABCD1, VAC14, CD68, DRAM1, ABTB2,
TRIM28, CAD, MAPKAPK2, G3BP1, ELL, NFKB1, TRIP10, SERPINB2, MSC, LGMN, SOCS1, DENND5A, ZNRF2, PTBP1, LRRC59, PLEKHM2, IL1B, NUP153, RAPGEF1, SLAMF7, CD40, SENP3, CTSZ, TRRAP, PES1,
NUP188, IL27, PI4K2A, CCDC71, TNFSF9, SBNO2, PI4K2B, SOD2, LACTB, HUWE1, ACOD1, CARM1, ZNF267, CXCL8, TNFRSF1B, DOT1L, SRC, UNC93B1, DCAF15, TMEM51, CMTR1, NECTIN2, TICAM1, DHX37, TRAPPC10,
ZDHHC5, LILRB2, IL1RN, ALYREF, CCR5, TRAF1, ETF1, PPIF, INSIG1, PTPN1, MAN2B1, SLC15A3, PIK3AP1, HIRA, GPR132, SOCS3, MGAT1, MASTL, U2AF2, LAP3, TRIM25, ZC3H12A, SQOR, HCFC1, ADAR,
HNRNPU, TNFAIP2, STX11, MYO9B, SPHK1, ISY1-RAB43, PLAUR, PTGS2, FLVCR2, GCN1, KDM5C, ABCC1, IRAK2, NBN, UBR4, AP5B1, KMO, SIGLEC1, MCM2, LMNB1, CLCF1, RCC2, NUP98, HNRNPF, TMPO,
PIM3, NAA50, PHRF1, ELF4, RELB, PILRA, EPOP, LMNB2, GRAMD1A, INCENP, EHD1, N4BP1, USP12, CCL3L3, MCM4, NACC1, PRPF8, EIF4G1, CH507-9B2.1, UPF1, ARHGEF11, WDR1, PFKFB3, MAFG, AMPD3,
MYBBP1A, CEBPB, SLC43A3, SUPT6H, METRNL, APH1A, NOP9, TRIP12, CHST11, CD274, NCAPG2, B4GALT5, ESPL1, GRN, BCL3, SLC2A6, KHSRP, HEATR1, OGFR, NINJ1, HELZ2, LAMP1, ARHGEF2, TNIP1, SLAMF1,
ADORA2A, NCAPD2, SZRD1, NUP205, RAB7B, CXCL3, ICAM1, CREG1, IGF2R, CYP27B1, NIPAL4, RAB35, ILF3, SMG5, RIPK1, CTSB, TPRA1, LHFPL2, IER3, ATP13A3, MMP19, NFKBIE, FTL, SEPTIN9, NFKB2
